tracheal stenosis
Caenorhabditis elegans, Alliance of Genome Resources disease annotations

A pathological narrowing of the TRACHEA.

Identifier: DOID:3227
Synonyms: stenosis of trachea; Tracheal Stenoses
Parent terms: is a tracheal disease
Child terms with annotated genes: spondyloepimetaphyseal dysplasia with tracheal stenosis and ectodermal dysplasia (1)
Evidence codes: IEA electronic annotation

Associated genes (1):
- dop-1 (Dopamine receptor 1): marker via orthology, IEA based on Drd1 (Rno)

Further genes annotated to more specific terms (1):
- Y56A3A.22 (DUF1279 domain-containing protein)
